GM97
Homo sapiens, Enrichr library NCI-60 Cancer Cell Lines

Set type: genes highly expressed in a cancer cell line relative to other lines
Resource: http://biogps.org/downloads/

Genes (753):
MSMB, KDM4C, BTN2A1, S1PR5, MON2, TRPC4, BUB1, PHF3, CDKL5, TAS2R9, FLJ14100, RAB14, TREML2, CCL1, FLJ13224, HOXD12, SRPX2, FBXO40, IFNA8, LPA, CYP2C18, GDNF, DOCK5, CYP7A1, RAB9BP1,
MORC1, PCDHA6, CEP135, MR1, XCL1, MYO3A, ITGB1, ADH5, ABHD5, RECQL, SSX7, SLC10A2, MAPK4, RND3, HLA-DRB4, CYP3A4, CALCR, PTPRA, AREG, CCND1, E2F5, DDX28, DKK3, MAP3K13, LOC729806,
RFPL1, KCNA3, LINC01558, CEP41, SERPINA1, DPY19L1, FBN1, SYNGR4, ICA1, SYCP1, PDE4B, MTM1, TRAPPC11, CHI3L1, ADGRB3, KIF25-AS1, MGC4859, TXLNGY, RAB7A, IQCK, INSL3, CD58, CDC14B, MYF5, PARVA,
OPRM1, IRAK3, CEACAM7, GRK4, OSER1, OMD, TRIM33, PRG2, DICER1, ELOA2, GUK1, PLA2R1, NPR2, MSTN, ENPP2, ZNF701, SULF1, MTMR6, TAF13, INE1, CCL11, ADH1B, MBD4, CLEC4M, CFAP46,
DPPA4, RALGPS2, SMARCA2, KRT35, PAPSS2, AGGF1, SYCE1L, GALNT3, ZNF79, CRHBP, LAG3, CCDC85B, ZZEF1, CD36, RIMS2, CPA1, DSN1, AURKA, IFNA6, SLITRK3, OR7E87P, KCNMB1, SLC66A3, ARPC5, LAMA2,
SNRK, NOL10, PHF20L1, CCL13, CRACDL, OXTR, ITGBL1, CPLX2, MSH6, ZFP37, DKFZP434C153, GPR37, ZIC4, VPS26C, ICOSLG, RP2, EPB41L4A, NBPF10, PTH, B3GALT1, DMC1, CD226, DRD2, UTP25, MACF1,
SELE, ABCA6, UTY, LYVE1, MYH11, PAX4, MEOX2, SERPINB13, GPR107, PICALM, SLC13A4, VPS53, CTNNA3, RBM12B-AS1, CIZ1, HNRNPH2, BPESC1, MBD2, KLRA1P, MYH8, ZNF135, HEXA-AS1, SLC20A2, NRF1, MTRF1L,
INVS, SLC39A9, POLR2A, FRY, ERGIC3, LOC100288944, MFAP3L, SI, SLC25A32, SCN11A, B9D1, UBA6, XRCC6, CDC73, CDC42, RGS1, FAM204A, LOC647070, CADPS, MALT1, LATS1, SLC26A3, PRM2, OTULINL, IMPG2,
SCARF1, EXOG, CCL17, PHF20, KANK1, RNF8, LOC100293532, PDLIM5, BCLAF1, COMMD4, RAD54B, FMO6P, KIAA1659, POMC, F3, CEACAM3, CLCA2, SEC63, NCAM1, ADAMTS8, REPS1, EPB41L4A-DT, DNAH3, CD4, GRIA3,
KCND2, ACKR1, ZNF407, PPIAL4A, PPP1R12B, DENND4C, TPR, PELO, SNAPC3, HNF4A, FUT9, ZBTB18, RPL35A, ENPP1, TTBK2, DIMT1, HCN4, NRXN3, HES2, TMCO1, TACR1, TAF6L, TRIM10, ZNF682, NANS,
ITGAM, CCL19, SKI, CAPN6, RERGL, TMF1, TRIM49, CCDC93, LRP1B, SLC5A12, NOX1, NEB, LINC00588, XPNPEP1, AGTR2, IQGAP1, CATSPERG, ZNF345, SMIM2, EOGT, FXYD7, PCDH8, GTPBP10, SEMA3F, PTGER4,
AQP4, RAB3GAP2, ZBTB3, USP34, ZMYND8, SMC5, SGCB, CYP2E1, UFM1, CCNH, MAPK11, ELMO2, RNF6, TLR7, ABI2, TNFSF11, S100G, ZPBP, KCNH1, SLC25A4, ABCA1, CALD1, TOX, SIGLEC9, PBOV1,
LTC4S, GNB3, CUL3, SEC24D, L3MBTL1, RTF2, JAK3, ZNF287, RBM3, GRIP1, TAS2R3, LOC100287600, MUC7, SPIDR, SERPINI2, ABCA2, USP53, TPSAB1, COL19A1, GON4L, GNRH1, CAMK2A, ACTA2, ADRB3, RFX3,
DELEC1, ACTL7B, RAB8B, PLXDC1, MTNR1A, ALDH3B2, SRGAP3, ZC3H7B, DDX6, CTNNA1, DOP1A, MS4A5, FAR2, REG1CP, PIK3R4, ARFIP1, ZNF132, SPAG11B, IFNA2, PRKD1, PDE4DIP, TRPC5, BTBD18, DOCK9, PDE4A,
POM121L2, RADX, TGFB2, CXCL11, LOC282997, CITED2, SLCO1A2, TF, SOX30, CFAP44, RARG, KANSL1L, MROH7, LOC100131510, SLC38A12, PLA2G2F, CYP11B1, WNT2B, PLN, CRISP1, MC5R, AKAP9, CALML5, TIMM17A, KLHL23,
POFUT2, MAP2K5, ZNF23, NEK7, ICMT, RRBP1, PIK3CG, POU2F3, PCNX2, CELSR1, UBR2, CCT8, MCFD2, WAPL, SLC22A1, SLC13A1, NABP1, CEP162, PANK2, ZBTB33, LEP, TEF, PSD, UBE2B, TNNI3K,
EFHC2, NF2, DNAI1, ZNF674, CUL4B, ZNF80, KRT9, GALR1, ATP10D, NPC1, NUP188, HSD3B1, HLA-DRB6, SORCS3, FASTKD4, PXMP4, RAD51B, KEL, OLFM4, PTGER3, NAV3, TRADD, MYO1E, OGFRL1, LARGE1,
DIXDC1, CORIN, ITGAV, PCDHGA11, MST1L, MCM3AP, MYO5A, ESRRB, KCNJ1, MAVS, SMAD1, SLAMF8, KIF24, KCNV2, AVPR2, ABCC8, UBR4, ATN1, ZNF814, RAD21L1, ASPH, TAPT1, S100A8, FBXO4, ATP6AP2,
GRP, THBS1, POM121L9P, FOXD2, PARVB, PDE1C, ZCCHC14, ANGPTL2, IGFBP5, KNL1, PXDC1, CDHR5, ESR2, CKAP2, CYP4F8, SDC1, KLRC4, SPRY4, NPHS1, ATXN3, PCDHA2, P2RY11, SARDH, KIDINS220, MMP20,
ATXN7L1, SMIM14, ADGRE3, NF1, ATP8B4, TP53AIP1, DSG1, AP5S1, PF4V1, GBP1, NEAT1, LOC55908, TLL1, GHRHR, PTGDR, FHL1, UBAP2L, PRRG3, MYH13, ADAM29, OGG1, PPEF2, ID2B, EEA1, KLRD1,
EVI5, PAICS, DUOX1, CHRNB3, ERMAP, PPP3CC, ZNF362, GPX5, CD5L, TRD, SPATA6, SEC22B, PSMF1, ATP2B3, CREBZF, PCDHGA8, HAPLN1, ARHGEF10, MYRIP, TEDAR, TSFM, RREB1, DNAJC6, CNOT8, ACBD3,
GOLIM4, LRRC8B, ELOC, PCDHA5, LOC100287051, FKBP1A, DOCK10, ELK4, LOC100130331, ERAP1, DEFB4A, DMP1, PKD2L2, OR52A1, LRRC3, NCAPH2, LRP12, PCDH7, CSRP1, CHD9, RO60, KIF1A, SLC4A7, TMX4, NMBR,
FAM182B, HTR7P1, CDY1, MPO, TRAF3IP2, LOC100130354, ARFGEF2, HEPH, MAGEB4, FCAR, SNRPN, CFHR4, KLRF1, ABCB11, LAMB4, MTAP, GATA2, PRG4, TIMM10B, IL4, SMARCA4, ABHD6, MCF2L2, LRRC19, RAB22A,
CCHCR1, TTTY14, TPM1, PDCL, TMEM143, RIF1, ANGPTL7, RUNX1T1, TLK1, P2RY1, MEG3, CSH1, MTMR10, CLIC4, ALDOB, DYM, LOC100129656, NOP14-AS1, WDR1, DNAJC8, TPH1, SLC35F5, FAM224A, IRF4, MYLK,
FGD2, DPYS, CYP4A22, HNRNPD, ERP44, C9, PDE6C, SFRP1, MTUS2, PLA2G5, NOTCH2NLA, NRG2, PKNOX1, MYO1B, SUB1, NIBAN1, PACS1, MYO7B, AAK1, FBXW2, BTC, ZNF614, TNS1, MAP3K8, CLTB,
CHD7, MAGEC3, IL37, PTGDS, VIP, CDH13, LOC100127972, KRT38, APAF1, TEKT2, IL3, ADAMTS9, CEL, NPR3, SLC22A7, GP5, ZNF780B, RAD51, HERC4, SCGB1A1, DIAPH2, PRO2964, TBC1D2, GSN-AS1, OR3A1,
CTSB, CLEC4A, SP2, SVEP1, BTN2A2, IL12A, ZNF432, RETREG2, MGAT4C, MEAK7, MS4A4A, PCM1, MSN, CLCF1, LIPF, PWAR5, PAX6, BLZF1, USH2A, PNLIP, AKAP13, FAP, HACL2, MYL9, SELENOP,
H4C6, BCL2L10, RAB11FIP3, OR2C1, TSGA10, ZNF157, SH3BP2, TSC2, XYLB, MYT1, NCRNA00120, ATP10A, STOM, LCE2B, RGS7, CLTA, IL17A, ZNF493, LILRA1, HTR2C, CACNA1G, TGFBR1, SCN7A, RTEL1, ST6GAL1,
TRIM14, SNN, RPL7, CDR2, PRMT2, MORF4L2, CHIT1, SLC24A1, PYGO1, CHRNE, LOC100240726, EPHA3, PRDM2, KLHL41, RUNX1, PRNP, FETUB, SHCBP1L, VENTXP1, KMT2D, RHOBTB3, ZFP36L1, PTGDR2, CBR1, MAFB,
SOS2, LUZP2, PEX3, PAK5, ARMCX1, CCL24, PDPN, SPTBN1, CDR1, CCDC144A, GRM1, POFUT1, TAF9B, GNLY, WNT6, NR4A3, THAP9, TMEM209, CLCA3P, SNX1, REG1B, SPICE1, AGMAT, PAPOLA, LOC100287076,
ALDH6A1, LRTM1, KCTD12
